Transcription factor: Hdac4 (histone deacetylase 4)
Species: Rattus norvegicus
Database: TransmiR v3, literature

Repressed microRNAs (1):
- rno-mir-9a-2: PMID 24714615
